Organism: Homo sapiens
Source: DSigDB
Evidence: PubChem bioassay activity

Targets (6):
- MYC (MYC proto-oncogene, bHLH transcription factor)
- ITPKC (inositol-trisphosphate 3-kinase C)
- NFKB1 (nuclear factor kappa B subunit 1)
- SLC12A5 (solute carrier family 12 member 5)
- GMNN (geminin DNA replication inhibitor): Potency 18.3564 uM
- HIF1A (hypoxia inducible factor 1 subunit alpha): Potency 5.0119 uM

Compound: diacylglycerol kinase inhibitor ii
